# Mesoderm, Kidney

Organism: Homo sapiens
Source: singleCellBase
Tissue: Kidney

Markers, PMID 31303547 (2):
- ACTA2 (actin alpha 2, smooth muscle)
- MSX1 (msh homeobox 1)

Papers: Generation of Human PSC-Derived Kidney Organoids with Patterned Nephron Segments and a De Novo Vascular Network
